GO term: dihydropteroate synthase activity
Species: Pseudomonas aeruginosa PAO1
Database: Gene Ontology annotations
Description: Catalysis of the reaction: 2-amino-4-hydroxy-6-hydroxymethyl-7,8-dihydropteridine diphosphate + 4-aminobenzoate = diphosphate + dihydropteroate.
Identifier: GO:0004156
Parent terms: is a transferase activity, transferring alkyl or aryl (other than methyl) groups
Aspect: molecular function
Evidence codes: IBA biological aspect of ancestor; IDA direct assay; IEA electronic annotation

Genes annotated directly (1):
- folP (dihydropteroate synthase): enables, IDA PMID:1657875; IEA; IBA
